regulation of developmental growth
Bos taurus, Gene Ontology annotations

Any process that modulates the frequency, rate or extent of developmental growth.

Identifier: GO:0048638
Parent terms: is a regulation of growth; is a regulation of developmental process
Regulates: regulates developmental growth
Child terms with annotated genes: regulation of synaptic assembly at neuromuscular junction (4); regulation of axon extension (24); regulation of multicellular organism growth (11); regulation of skeletal muscle tissue regeneration (6); regulation of organ growth (20); regulation of skeletal muscle tissue growth (3); positive regulation of developmental growth (49); negative regulation of developmental growth (19); regulation of collateral sprouting (4); regulation of branch elongation involved in ureteric bud branching (2); regulation of chondrocyte hypertrophy (1); regulation of dendrite extension (7); regulation of trophectodermal cell proliferation (2); regulation of epithelium regeneration (1); regulation of cardiac muscle tissue regeneration (1); regulation of antral ovarian follicle growth (1)
Aspect: biological process
Evidence codes: IEA electronic annotation

Genes annotated directly (2):
- NIPBL (NIPBL cohesin loading factor): involved in, IEA
- PLXNA3 (plexin A3): involved in, IEA

Further genes annotated to more specific terms (85):
- ABHD17A (abhydrolase domain containing 17A, depalmitoylase)
- ABL1 (ABL proto-oncogene 1, non-receptor tyrosine kinase)
- ACTN3 (actinin alpha 3)
- AGR2 (anterior gradient 2, protein disulphide isomerase family member)
- BMP10 (bone morphogenetic protein 10)
- BMPR2 (bone morphogenetic protein receptor type 2)
- CAPN3 (calpain 3)
- CDH2 (cadherin 2)
- CDKL3 (cyclin dependent kinase like 3)
- CDKN1A (cyclin dependent kinase inhibitor 1A)
- CPNE9 (copine family member 9)
- CSF2 (colony stimulating factor 2)
- DIP2B (disco interacting protein 2 homolog B)
- DLL1 (delta like canonical Notch ligand 1)
- DNM2 (dynamin 2)
- DSCAM (DS cell adhesion molecule)
- DUSP10 (dual specificity phosphatase 10)
- DUSP6 (dual specificity phosphatase 6)
- EDN1 (endothelin 1)
- EFNA5 (ephrin A5)
- EPHA7 (EPH receptor A7)
- FGF2 (fibroblast growth factor 2)
- FTO (FTO alpha-ketoglutarate dependent dioxygenase)
- GDF15 (growth differentiation factor 15)
- GHR (growth hormone receptor)
- GHRHR (growth hormone releasing hormone receptor)
- GNAS (GNAS complex locus)
- IGF1 (insulin like growth factor 1)
- ISLR (immunoglobulin superfamily containing leucine rich repeat)
- ISLR2 (immunoglobulin superfamily containing leucine rich repeat 2)
- ITSN2 (intersectin 2)
- JUP (junction plakoglobin)
- LATS1 (large tumor suppressor kinase 1)
- LATS2 (large tumor suppressor kinase 2)
- LEP (leptin)
- LIN7A (lin-7 homolog A, crumbs cell polarity complex component)
- LIN7B (lin-7 homolog B, crumbs cell polarity complex component)
- LIN7C (lin-7 homolog C, crumbs cell polarity complex component)
- MAP2 (microtubule associated protein 2)
- MAP3K13 (mitogen-activated protein kinase kinase kinase 13)
- MEF2C (myocyte enhancer factor 2C)
- MEGF8 (multiple EGF like domains 8)
- MSTN (myostatin)
- MT3 (metallothionein 3)
- MUL1 (mitochondrial E3 ubiquitin protein ligase 1)
- MYOD1 (myogenic differentiation 1)
- NEDD4L (NEDD4 like E3 ubiquitin protein ligase)
- NOG (noggin)
- NOTCH1 (notch receptor 1)
- PDZD11 (PDZ domain containing 11)
- PLS1 (plastin 1)
- PLXNA4 (plexin A4)
- POU4F2 (POU class 4 homeobox 2)
- PPARD (peroxisome proliferator activated receptor delta)
- PPIB (peptidylprolyl isomerase B)
- PROX1 (prospero homeobox 1)
- PTPRS (protein tyrosine phosphatase receptor type S)
- RIMS1 (regulating synaptic membrane exocytosis 1)
- RTN4 (reticulon 4)
- SEMA3G (semaphorin 3G)
- SEMA4D (semaphorin 4D)
- SEMA7A (semaphorin 7A)
- SIN3A (SIN3 transcription regulator family member A)
- SIX1 (SIX homeobox 1)
- SIX4 (SIX homeobox 4)
- SLC6A4 (solute carrier family 6 member 4)
- SMAD7 (SMAD family member 7)
- SMO (smoothened, frizzled class receptor)
- SOD1 (superoxide dismutase 1)
- SPAAR (small regulatory polypeptide of amino acid response)
- STAT5A (signal transducer and activator of transcription 5A)
- STAT5B (signal transducer and activator of transcription 5B)
- SYT3 (synaptotagmin 3)
- TBX2 (T-box transcription factor 2)
- TBX20 (T-box transcription factor 20)
- TWF2 (twinfilin actin binding protein 2)
- UNC13A (unc-13 homolog A)
- VGLL4 (vestigial like family member 4)
- VIM (vimentin)
- WWC1 (WW and C2 domain containing 1)
- WWC2 (WW and C2 domain containing 2)
- YAP1 (Yes1 associated transcriptional regulator)
- ZFPM2 (zinc finger protein, FOG family member 2)
- ZFYVE27 (zinc finger FYVE-type containing 27)
- ZP3 (zona pellucida glycoprotein 3)
